Organism: Candida albicans SC5314
Source: Gene Ontology annotations
Aspect: cellular component
Evidence codes: IBA biological aspect of ancestor; IEA electronic annotation

Genes annotated directly (2):
- RIM9 (Rim9p): is active in, IBA
- SRD1 (Srd1p): is active in, IBA

Genes annotated directly: located in, IEA (9):
CAALFM_CR07190WA CBK1 CMD1 CTA3 NCE102 RGA2 RGD3 RHO1 SRV2

Further genes annotated to more specific terms (14):
CAS4, CDC42, MYO2, RAX2, CAALFM_C600260WA, PHR2, GLC7, CDC24, SEC6, SPA2, GSC1, KIN2, RHO2, SEC8

GO term: growing cell tip
The region at either end of the longest axis of a cylindrical or elongated cell, where polarized growth occurs.
Identifier: GO:0035838
Synonyms: growing cell end
Parent terms: is a site of polarized growth; is a cell tip
Child terms with annotated genes: old growing cell tip (4); new growing cell tip (5); cell cortex of growing cell tip (11); plasma membrane of growing cell tip (1)
